Relations of Homo sapiens BABAM2-AS1 in curated interaction databases, through Pathway Commons

BABAM2-AS1 interacts with RIGI (BioGRID) [PMID 32513696].